Organism: Homo sapiens
Source: Probes & Drugs

Targets (4):
- KMT2A (lysine methyltransferase 2A): biochemical pActivity 4.75
- MEN1 (menin 1): biochemical pActivity 4.75
- AKR1B1 (aldo-keto reductase family 1 member B): biochemical pActivity 4.02
- GAA (alpha glucosidase): biochemical pActivity 4.45

Compound: SPIRAEOSIDE
